mitochondrial large ribosomal subunit (GO:0005762)
Saccharomyces cerevisiae, YeastEnrichr library GO Cellular Component 2018

Set type: genes annotated to a Gene Ontology cellular component

Genes (49):
RTC6, MRPL8, MRPL27, MRPL20, OXA1, MRPL37, MRPL23, MRPL4, MRPL9, MHR1, MRPL36, MRPL31, MRPL51, MRPL6, MRPL38, IMG2, MRP20, MRPL22, PTH4, MRPL35, MRPL32, MRPL25, MRPL16, MRPL7, MRPL13,
MRPL50, MRPL3, MRPL24, MRPL49, MRPL33, MRP49, YML6, MRPL19, MRPL17, MRPL28, MRPL11, MRX14, MRPL15, MRPL10, MNP1, MRH4, MRP35, IMG1, MRPL1, RML2, MRPL39, MRPL40, MRPL44, MRP7
